Rods, Muller glia
Gallus gallus, singleCellBase

Papers: Gene regulatory networks controlling vertebrate retinal regeneration
Tissue: Muller glia

Markers, PMID 33004674 (5):
RHO, PRPH2L, GNAT1, OTX2, GUCA1B
